GARG-MISHRA PROGEROID SYNDROME
Rattus norvegicus, Rat Genome Database disease ontology annotations

This disease is characterized by severe dwarfism, mandibular hypoplasia, microphthalmia, hyperopia, and partial lipodystrophy.

Identifier: DOID:9006943
Synonyms: GMPGS
Evidence codes: ISO sequence orthology

Genes annotated directly (1):
- Tomm7 (translocase of outer mitochondrial membrane 7): ISO from OMIM; ISO from ClinVar PMID:36282599
